Organism: Danio rerio
Source: Gene Ontology annotations
Aspect: biological process
Evidence codes: ISS sequence or structural similarity

Genes annotated directly (1):
- park7 (parkinson protein 7): involved in, ISS

GO term: detoxification of hydrogen peroxide
Any process that reduces or removes the toxicity of hydrogen peroxide. These include transport of hydrogen peroxide away from sensitive areas and to compartments or complexes whose purpose is sequestration.
Identifier: GO:0061691
Parent terms: is a hydrogen peroxide metabolic process; is a detoxification of inorganic compound; part of response to hydrogen peroxide
